Organism: Homo sapiens
Source: Harmonizome dataset HMDB Metabolites of Enzymes
Set type: metabolite
Association: protein-metabolite associations by manual literature curation
Measurement: association by literature curation

Genes (34):
APOA1, APOA4, APOA5, APOB, APOC3, APOE, CD36, CEL, CES1, CETP, CPT1A, CPT1B, CPT2, DGAT1, DGAT2, LIPA, LIPC, LIPE, LIPF, LIPG, LPL, MGLL, MOGAT1, MOGAT2, MOGAT3,
MTTP, P4HB, PLB1, PNLIP, PNLIPRP1, PNLIPRP2, PNPLA3, PNPLA4, SLC27A1

Set: TG(18:2(9Z,12Z)/18:3(6Z,9Z,12Z)/22:5(7Z,10Z,13Z,16Z,19Z))
Link: http://www.hmdb.ca/metabolites/HMDB52648
